Organism: Candida tropicalis MYA-3404
Source: Gene Ontology annotations
Aspect: molecular function
Evidence codes: IEA electronic annotation

Genes annotated directly (1):
- SEC15 (Rab GTPase-binding exocyst subunit): enables, IEA

GO term: small GTPase binding
Binding to a small monomeric GTPase.
Identifier: GO:0031267
Parent terms: is a GTPase binding
